# PEG3 (paternally expressed 3)

Organism: Homo sapiens
Source: DoRothEA, low-confidence levels D and E
Confidence scale: A (highest, curated) to E (lowest, predicted from motifs or co-expression)

Confidence E, positive mode of regulation (297):
ABCC9, ABI2, ADCY5, ADGRB3, AGTR1, AKAP11, AMOTL1, ANKRD46, AR, ARMCX1, ARMCX2, ARMCX3, ATP1A2, ATP2B3, ATRX, BACE1, BBS7, BBX, BEX1, BEX3, BMPR1A, BNC2, BPTF, CAB39L, CACNA2D1,
CALD1, CAND2, CAP2, CASD1, CDON, CEP112, CEP120, CHN1, CLCN4, CLIP3, CNRIP1, COL25A1, COXFA4L3, CREBL2, CTNNA2, CXXC4, CYP2U1, DCBLD2, DDR2, DENND5B, DGKB, DGKI, DIP2C, DIXDC1, DMD,
DNAJC6, DOCK7, DYNC1I1, DYNLL2, DZIP1, DZIP3, EHBP1, ELAVL3, ELAVL4, EML1, EML5, EPHA7, ETV1, EVC, EXTL2, FAM13B, FAM168A, FAM20B, FAT4, FBXL7, FER, FERMT2, FEZ1, FKBP7, FMN2,
FNDC3A, FNDC9, FRRS1L, FXYD6, GABRG2, GNAO1, GNB5, GNE, GNG4, GOPC, GPM6A, GPM6B, GPR158, GPRASP1, GPRASP2, GPRASP3, GRIA2, GRIK5, GUCY1A1, GUCY1B1, HACD2, HACD3, HS6ST2, HSDL1, HSPA12A,
IDS, IGSF11, IL17RD, INPP4A, ITGA7, ITPR1, ITSN1, JAM3, JAZF1, JCAD, KANK2, KBTBD6, KCNA1, KCNB1, KCTD7, KIDINS220, KIF3A, KIF3C, KIF5A, KLHL23, LARP6, LIMS2, LIX1L, LMO3, LNP1,
LONRF2, LRP6, LRRC49, LRRC58, LRRCC1, LRRTM3, MAB21L1, MAGEE1, MAP6, MAP9, MAPK4, MAPT, MEIS2, MFAP3L, MIA3, MPDZ, MPPED2, MSRB3, MTCL2, MTURN, MYOCD, NACAD, NAP1L2, NAP1L3, NBEA,
NCS1, NECAB1, NEFM, NEGR1, NEK9, NEXMIF, NFIA, NIBAN1, NKIRAS1, NLGN1, NOS1, NPTXR, NRSN1, NUDT11, OLFM2, OLFM3, PABPC5, PBX1, PBX3, PCDH7, PCDHB5, PCDHGA2, PCDHGB6, PCDHGB7, PCDHGC5,
PCLO, PCP4L1, PEG10, PFKM, PFN2, PGR, PGRMC1, PHF2, PJA1, PJA2, PKD2, PLCB1, PLEKHA5, PNMA8A, PPP1R12A, PRDM5, PREPL, PRICKLE2, PRKACB, PRKD1, PSIP1, PTPN14, PURA, PYGO1, RAB23,
RAB3B, RASSF8, RDX, RGS4, RGS7BP, RGS8, RIC8B, RNF128, RNF150, RPS6KA6, RPS6KC1, RTL5, RUNX1T1, RYR2, SALL2, SCAMP1, SCARB2, SCD5, SCG5, SGCE, SIGLEC11, SLC12A5, SLC16A2, SLC16A4, SLC22A17,
SLC35E2A, SMARCA1, SMARCA2, SNAP25, SOBP, SORBS2, SPART, SPIN1, SSBP2, ST8SIA3, STARD13, STON1, STXBP1, SULT4A1, SYDE2, SYNE1, SYP, SYT1, SYT11, TBC1D8B, TCAF1, TCEAL2, TCEAL5, TCEAL6, TCEAL7,
TCFL5, TENM3, TENM4, TERF1, TERF2IP, TMEM196, TMEM245, TMEM35A, TMOD2, TMX4, TNS1, TP53BP1, TSHZ3, TSPYL4, TSPYL5, TTC28, TTC8, TUB, TUBB4A, TUSC3, TXNDC15, UBALD2, UCHL1, UNC5D, USP51,
UTP14C, VEZF1, VSTM4, WASF1, WASF3, WDR17, WDR35, WNK3, WWC2, WWTR1, ZBTB4, ZC3H12B, ZC3H13, ZCCHC12, ZEB1, ZMYND11, ZNF25, ZNF354C, ZNF470, ZNF471, ZNF667, ZNF781
